Relations of Homo sapiens ITK in curated interaction databases, through Pathway Commons

ITK interacts with ABI1 (IntAct) [PMID 20598684]; ADAM10 (IntAct) [PMID 25036101]; ADAM15 (IntAct) [PMID 25825872]; AHNAK (IntAct/BioGRID) [PMID 30021884]; ALK (IntAct) [PMID 14968112]; ATF1 (BioGRID) [PMID 25192599]; ATG16L2 (BioGRID) [PMID 36736316]; AURKB (BioGRID) [PMID 31586073]; BLNK (HPRD) [PMID 10556826]; BMX (HPRD) [PMID 12573241]; BTK (HPRD) [PMID 12445832]; CAV1 (IntAct) [PMID 24349196]; CBL (BioGRID/HPRD) [PMID 8810341]; CCT3 (IntAct/BioGRID) [PMID 32707033]; CD2 (BioGRID) [PMID 9677430]; CD28 (HPRD) [PMID 10586033]; CDC37 (IntAct/BioGRID) [PMID 28514442, 32707033, 33961781]; DOK1 (BioGRID) [PMID 22974441]; DYNC1I2 (IntAct/BioGRID) [PMID 28514442, 33961781]; EGFR (IntAct/BioGRID) [PMID 24658140, 25402006, 31980649]; ELOB (BioGRID) [PMID 31253590]; ERBB2 (IntAct/BioGRID) [PMID 16273093, 22973453]; ERBB3 (IntAct/BioGRID) [PMID 16273093, 22973453]; ERBB4 (BioGRID) [PMID 22973453]; FASLG (IntAct/BioGRID) [PMID 19807924].
ITK interacts with FGFR1 (BioGRID) [PMID 22974441]; FUS (BioGRID) [PMID 25192599]; FYN (BioGRID/HPRD) [PMID 8810341, 10636929]; G3BP1 (IntAct) [PMID 15743820]; GAB1 (IntAct/BioGRID) [PMID 24728074]; GAPDHS (IntAct/BioGRID) [PMID 28514442, 33961781]; GRB2 (BioGRID/HPRD) [PMID 8985255, 10636929]; HNRNPK (BIND/BioGRID/HPRD) [PMID 8810341]; HSP90AA1 (IntAct/BioGRID) [PMID 22939624, 32707033, 33961781]; HSP90AA5P (IntAct/BioGRID) [PMID 28514442, 33961781]; HSP90AB1 (IntAct/BioGRID) [PMID 22939624, 28514442, 32707033]; HSP90AB3P (IntAct/BioGRID) [PMID 28514442, 33961781]; IBTK (BioGRID) [PMID 18596081]; IKBKG (IntAct/BioGRID) [PMID 20098747]; KHDRBS1 (BioGRID/HPRD) [PMID 8810341, 8985255, 12163161, 22745667]; KPNA2 (BIND/BioGRID/HPRD) [PMID 11581171]; LAT (BIND/BioGRID/HPRD) [PMID 10506192, 10861059, 12186560]; LCK (HPRD) [PMID 9312162]; LCP2 (BIND/IntAct/DIP/BioGRID/HPRD) [PMID 10556826, 10636929, 12190313, 15388330, 17420479, 21725281]; MET (IntAct/BioGRID) [PMID 24728074]; NPM1 (IntAct) [PMID 14968112]; NSUN6 (BioGRID) [PMID 26344197]; PIK3R1 (BioGRID) [PMID 9820515]; PLCG1 (BIND/BioGRID/HPRD) [PMID 10586033, 12163161]; PLCG2 (HPRD) [PMID 15184383].
ITK interacts with PNN (IntAct/BioGRID) [PMID 32707033]; PPIA (BioGRID/HPRD) [PMID 11830645]; PRC1 (BioGRID) [PMID 31586073]; SFN (IntAct/BioGRID) [PMID 32707033, 36931259]; SH2D2A (HPRD) [PMID 10587356]; SLC22A5 (IntAct) [PMID 24349196]; SMAD4 (BIND/HPRD) [PMID 15761153]; SMURF1 (BioGRID) [PMID 20804422]; SOCS1 (BIND/BioGRID/HPRD) [PMID 10022833, 29991678]; SPRR2A (IntAct/BioGRID) [PMID 18155796]; SRC (BioGRID) [PMID 10636929]; SRRM2 (IntAct/BioGRID) [PMID 32707033]; TCOF1 (IntAct/BioGRID) [PMID 32707033]; TGFBR1 (BIND/HPRD) [PMID 15761153]; WAS (IntAct/BioGRID/HPRD) [PMID 8810341, 8892607]; WDCP (BioGRID) [PMID 33961781]; YWHAE (IntAct) [PMID 36931259].
ITK is in a complex with LCP2 (CORUM) [PMID 17148460, 17420479]; PLCG1 (CORUM) [PMID 17148460].